# protein processing

Organism: Candida dubliniensis CD36
Source: Gene Ontology annotations
Aspect: biological process
Evidence codes: IEA electronic annotation

Any protein maturation process achieved by the cleavage of a peptide bond or bonds within a protein. Protein maturation is the process leading to the attainment of the full functional capacity of a protein.

Genes annotated directly (1):
- CD36_61580 (uncharacterized protein): acts upstream of or within, IEA

Further genes annotated to more specific terms (2):
CD36_73550 KEX2

Identifier: GO:0016485
Synonyms: protein maturation by peptide bond cleavage; protein maturation by peptide bond hydrolysis
Parent terms: is a proteolysis; is a protein maturation
Child terms with annotated genes: protein autoprocessing (1); zymogen activation (1)
